# N-ACETYL-D-GLUTAMIC ACID

Organism: Homo sapiens
Source: DSigDB
Evidence: text mining of abstracts

Genes named with it (4):
- ATP8A2 (ATPase phospholipid transporting 8A2): PMID 20403363, 21041661, 23192387, 24519945, 20399792, 23829416
- NAGS (N-acetylglutamate synthase): PMID 22447897, 22174908, 24138314, 20544254, 23791308, 23894642
- PM20D1 (peptidase M20 domain containing 1): PMID 21108709, 24813853, 22402285, 23894642, 23649895, 21540182
- WDTC1 (WD and tetratricopeptide repeats 1): PMID 21041661, 23192387, 24519945, 20399792, 24349456, 21728358
